Myocardial Ischemia
Homo sapiens, DisGeNET, all sources

UMLS: C0151744
Class: Disease or Syndrome

Score 0.3 or more (178):
CRP, EDN1, IGF1, CCL2, HMOX1, CD38, KCNJ8, PPP3R1, AGT, TNF, VEGFA, IL6, NOS3, HGF, IL1B, HMGB1, ICAM1, ADIPOQ, JAK2, ADRB2, MAPK14, CTNNB1, ADRB1, AREG, F3,
FGF2, IGFBP3, IL1A, TCF7L2, CALR, CD36, CIRBP, CRK, ELN, EPHX2, FGF1, GCLC, IL6ST, CXCL10, NPPA, POMC, CCL4, SELP, SOD2, SPARC, SULT1A1, VCAM1, GDF15, ACTB, TLE5,
AK1, ALDOA, APLP2, APOE, RHOC, BMAL1, ATP1A1, CCND1, C1QB, CAMK2D, CANX, CCND2, CDH2, CEBPD, CTSC, MAP3K8, COX5B, CPT1B, DCN, DLAT, DUSP1, DUSP6, EGR2, ENSA, EPHX1,
F2RL1, FABP5, GATM, GBP2, GCH1, GHR, GK, GNA12, CXCL2, GSTA1, GSTM2, GSTP1, GYG1, HADHA, HIF1A, HIVEP2, HK1, HK2, HMGCS2, NR4A1, HSPA1A, HSPA2, HSPA9, ID1, ID3,
IFNGR1, IRF1, JUNB, KDR, MEOX2, KITLG, ALDH6A1, MSN, MX1, NUCLEOLIN, NEDD4, NFKBIA, P4HB, PEBP1, PDE4B, PDHA1, PDK4, PFKFB3, PFKM, PGM1, PLA2G2A, PPAT, PPM1B, PPP2CA, PRKCE,
PSMB5, PTPRA, PYGB, RAB5A, RPL17, RTN1, RXRG, RYR2, CCL3, CX3CL1, SELE, SLC6A6, SLC8A1, STAT5A, TAP1, ZEB1, TFRC, TLE4, TMPO, TNNT2, TXNRD1, UGCG, UQCRFS1, ZFP36, TUBA1A,
RAB7A, AXIN2, BHLHE40, SNAP23, SOCS3, KLF4, EIF2AK3, PRDX6, FEZ2, DNM1L, CLEC10A, PDLIM5, RALBP1, TMED2, ACOT2, MAPRE1, CES3, NPTN, RGCC, FEV, GAS5, ADM2, RAB1B, EIF2A, CTTNBP2,
RSAD2, RLN3, RAB12

Score 0.1 to 0.3 (43):
BCL2, ALDH2, AKR1B1, MMP9, ANXA5, SOD3, TXNIP, MB, FXYD1, SFRP4, SLC9A1, MFN2, ACVR1B, BAX, CD40, CD40LG, CCR5, CRYAB, EIF4E, EIF4EBP1, EIF4G1, GHSR, HLA-E, HSPD1, KCNJ11,
KCNK2, LOX, OPA1, PENK, PLCD1, PRKCD, MAP2K3, PYGM, TTN, CACNA2D2, ABCC9, RAMP2, GHRL, MFN1, MAP1LC3B, APOB, ACE, LPL

Score below 0.1, mostly text-mined (535):
MTHFR, SERPINE1, TNNI3, LPA, PIK3CA, PIK3CB, PIK3CD, PIK3CG, AGTR1, PPARG, REN, TGFB1, VWF, ABCA1, ALB, ANGPT1, APOA1, APRT, CAD, GJA1, GSK3B, LDLR, MFAP1, MPI, SCG2,
PER2, SIRT3, PCSK9, ATM, CETP, DPP4, EPO, ESR1, F2, FABP3, FGB, GABPA, NFE2L2, TLR4, TXN, COL18A1, COPD, MIR21, GRK2, APLNR, AMPD1, APOC3, COX8A, CYP2D6, EDNRB,
F5, GLP1R, MBL2, MMP3, MTTP, NPPB, PCYT1A, PPARA, APLN, SLC33A1, SIRT1, NLRP3, PGR-AS1, AGER, AKT1, ANGPT2, ANPEP, ABCC6, BMP2, CASP3, CD14, CHIT1, CSF3, CSN2, CCN2,
CYP2B6, CYP2C19, CYP2C9, DES, DMD, EGF, EGR1, EPAS1, FDPS, FGF4, FOXO3, GCG, HFE, HSPA5, IL1RN, IL2, IL10, IL17A, IL18, KLK1, KMT2A, MPO, MRC1, NOS1, NOS2,
NOTCH1, NOTCH3, OLR1, TNFRSF11B, PON1, PRKAA1, PRKAA2, PRKAB1, MAPK3, PTEN, RELA, SAA1, SAA2, SCN5A, SFTPD, SLC5A1, SLC5A2, SYT1, TCP1, THBD, TLR2, TMSB4X, TNFRSF1B, UCN, UCP2,
VEGFB, TRPV1, ZNF202, CXCR4, PLA2G7, TFEB, KL, KEAP1, SIRT4, SETD2, DLL4, ACE2, GORASP1, WNK1, FSD1, EHMT1, PNPLA3, FSD1L, TRIM63, MALAT1, MIR142, MIR17, MIR210, MIR214, MIR221,
ZGLP1, ABO, ACACA, ADH1B, ADH1C, ADM, ADORA1, ADORA2A, ADORA2B, AHR, AHSG, AKT2, ALOX15, AMH, ANXA1, AIRE, BIRC5, ARG2, ARRB2, STS, ASIP, ASPA, ATF4, ATP2B1, ATP5PF,
BCL3, BDKRB2, BDNF, TSPO, C3, C5, VPS51, S100G, CALCA, CALCR, CAT, RUNX1, CD34, ENTPD1, CD68, CEBPA, CHI3L1, CHRNA4, CNR1, COL5A2, COMT, COX4I1, CS, CTSD, CYBA,
CYP2J2, CYP3A4, CYP19A1, DIAPH1, RCAN1, TYMP, EDNRA, EEF2, EGFR, EIF5A, ENDOG, SLC29A1, EPHB4, EPRS1, ERBB2, ERBB3, F10, FABP4, FBN1, FOXC1, FOXO1, FN1, MTOR, GATA4, GCKR,
GDF1, GDF10, GFAP, GGT1, GJA4, GCLM, GLO1, GPLD1, UTS2R, GPT, GSTM1, GSTT1, HBA1, HBA2, HLA-DRB1, HES1, HSPA4, HSPB1, HSPB2, TNC, IFNG, IFRD1, IGF2, IGF2R, IGFBP1,
IGFBP7, CCN1, IL4, ILK, IDO1, INS, INSRR, ITGAX, KCNH2, KCNMB1, KCNQ3, KIT, KNG1, LCN2, LCT, LDHA, LEPR, LGALS3, LIPC, LTA, LTC4S, MCM6, MEF2A, MIF, MMP7,
MMP14, MSRA, MSX2, MT-CO2, NUDT1, MT-ND2, NBN, NCAM1, NGF, NHS, GNE, NPR1, NTRK2, OGG1, OXCT1, P2RX3, P2RX4, P2RX7, P2RY11, PRDX1, SERPINB2, PAPPA, SERPINA5, ENPP1, PECAM1,
SERPINF1, PGF, ABCB1, SERPINA1, PIM1, PLG, PLN, PPID, PRKCA, PRKCB, MAPK1, MAPK10, PROC, PTGS2, PTPN2, PTPN11, RAD51B, MOK, RELB, RLN2, BRD2, ROS1, S100A6, S100A8, S100A12,
ATXN1, SCD, SCN9A, CCL20, CCL22, CXCL12, SELL, SHBG, SHH, SLC6A8, SLN, SNAP25, SOAT1, SPP1, STAT1, STAT3, STAT6, STX1A, ABCC8, SUV39H1, VAMP2, TAGLN, TEAD1, TFPI, TGFB2,
KLF10, TM7SF2, TNFRSF1A, TPO, TRAF1, VCP, VDAC1, VLDLR, NPHS2, MANF, AIMP2, FGF23, PLA2G6, TAGLN2, PIAS1, MYOM1, CREG1, PROM1, SPHK1, HSPB3, SELENBP1, ASIC3, TRIP10, TXNL1, SLC22A6,
PPIG, LONP1, RAB9A, SLC22A8, GRAP2, MED23, GGPS1, ATG5, GMFG, CCL4L2, ABCG1, KLK4, RGS6, HDAC4, BMS1, TELO2, SLC23A1, NR1H3, IL18BP, EDIL3, PPIF, LRPPRC, GDF11, TRIB1, SEMA3A,
NOD1, YAP1, TAB1, GNLY, AHSA1, CERS1, TRAF3IP2, CYSLTR1, NMU, PPARGC1A, RIPK3, ADAMTS13, PRSS23, WDHD1, PADI2, ATF6, MCF2L2, MPRIP, ABRAXAS2, ARC, PHLPP1, DDAH1, SMUG1, PPP1R15A, SAMM50,
HECTD1, POC1A, RNF19A, SOSTDC1, POLDIP2, SENP3, PTPN22, IL37, DESI1, KLF15, SENP1, NPC1L1, A1CF, FOXP3, ISYNA1, ETV7, SIRT7, IL23A, GDE1, CCHCR1, DDIT4, UGT1A6, EGLN1, UGT1A1, TRPM7,
ALKBH5, TUG1, RMDN3, CHDH, ITLN1, NLRP2, PPAN, RETN, MRTFA, NGB, CLEC7A, P2RY12, AGXT2, LIN28A, ZC3H12A, CHD9, ROPN1L, COX4I2, MCU, IL33, PRRT2, CYGB, APOA5, CYP2R1, TMIGD2,
HSPB6, FUNDC1, SRXN1, SLC35G1, JAZF1, TAB3, ASPM, NEAT1, BTBD8, HSD17B13, AMIGO2, IRF2BP2, LINC01116, CCL4L1, MIR132, MIR141, MIR144, MIR146A, MIR149, MIR150, MIR181A2, MIR200A, MIR200C, MIR206, MIR208A,
MIR23A, MIR24-1, MIR28, MIR30A, MIR31, MIR320A, MIR93, EIF2AK4, PLIN5, MIR326, MIR342, MIR370, MIR361, MIR377, MIR423, MIR424, MIR451A, MIR146B, MIR497, MIR484, GGTLC5P, PPAN-P2RY11, MIR532, GGTLC3, GGT2P,
CCR2, GGTLC4P, MIR208B, MIR939, C20orf181, MIR711, PSC, EMSLR, CERNA3, MTCO2P12
